Set: Malocclusion
Species: Homo sapiens
Database: Harmonizome dataset DisGeNET Gene-Disease Associations
Link: https://www.disgenet.org/browser/0/1/0/C0024636
Set type: disease
Association: gene-disease associations curated from genetic association studies
Measurement: genetic association by data aggregation from genome-wide association and other genetic association studies

Genes (130):
- IRF6 (interferon regulatory factor 6)
- GNAI3 (G protein subunit alpha i3)
- GLI2 (GLI family zinc finger 2)
- PITX2 (paired like homeodomain 2)
- MYO1H (myosin IH)
- OPN4 (opsin 4)
- PRKAR1A (protein kinase cAMP-dependent type I regulatory subunit alpha)
- COL5A1 (collagen type V alpha 1 chain)
- ANKRD55 (ankyrin repeat domain 55)
- RDH11 (retinol dehydrogenase 11)
- CALM3 (calmodulin 3)
- PLEKHM1 (pleckstrin homology and RUN domain containing M1)
- DVL1 (dishevelled segment polarity protein 1)
- BMP4 (bone morphogenetic protein 4)
- PCYT1A (phosphate cytidylyltransferase 1A, choline)
- CAMKMT (calmodulin-lysine N-methyltransferase)
- TP63 (tumor protein p63)
- MLXIPL (MLX interacting protein like)
- RPS6KA3 (ribosomal protein S6 kinase A3)
- GRIP1 (glutamate receptor interacting protein 1)
- SOS1 (SOS Ras/Rac guanine nucleotide exchange factor 1)
- DPM2 (dolichyl-phosphate mannosyltransferase subunit 2, regulatory)
- MATN1 (matrilin 1)
- GTF2IRD1 (GTF2I repeat domain containing 1)
- TRPS1 (transcriptional repressor GATA binding 1)
- STAT4 (signal transducer and activator of transcription 4)
- SKI (SKI proto-oncogene)
- HMGA2 (high mobility group AT-hook 2)
- THOC6 (THO complex subunit 6)
- NR3C1 (nuclear receptor subfamily 3 group C member 1)
- CLIP2 (CAP-Gly domain containing linker protein 2)
- OBSL1 (obscurin like cytoskeletal adaptor 1)
- BRAF (B-Raf proto-oncogene, serine/threonine kinase)
- CDH1 (cadherin 1)
- ASPH (aspartate beta-hydroxylase)
- DLG1 (discs large MAGUK scaffold protein 1)
- SACK1H (scaffolding CK1 anchoring protein H)
- CAD (carbamoyl-phosphate synthetase 2, aspartate transcarbamylase, and dihydroorotase)
- GPC3 (glypican 3)
- BCOR (BCL6 corepressor)
- ELN (elastin)
- KDM6A (lysine demethylase 6A)
- CACNA1C (calcium voltage-gated channel subunit alpha1 C)
- FREM2 (FRAS1 related extracellular matrix 2)
- PLCB4 (phospholipase C beta 4)
- OPRM1 (opioid receptor mu 1)
- IGFBP3 (insulin like growth factor binding protein 3)
- CSRP3 (cysteine and glycine rich protein 3)
- NOTCH2 (notch receptor 2)
- CPQ (carboxypeptidase Q)
- GFPT1 (glutamine--fructose-6-phosphate transaminase 1)
- CDC42 (cell division cycle 42)
- ERCC8 (ERCC excision repair 8, CSA ubiquitin ligase complex subunit)
- DCHS1 (dachsous cadherin-related 1)
- CALM1 (calmodulin 1)
- COL1A2 (collagen type I alpha 2 chain)
- EGR1 (early growth response 1)
- PCGF2 (polycomb group ring finger 2)
- AMER1 (APC membrane recruitment protein 1)
- FRAS1 (Fraser extracellular matrix complex subunit 1)
- GH1 (growth hormone 1)
- CALM2 (calmodulin 2)
- KRIT1 (KRIT1 ankyrin repeat containing)
- COL1A1 (collagen type I alpha 1 chain)
- IGF1R (insulin like growth factor 1 receptor)
- TBL2 (transducin beta like 2)
- HDAC4 (histone deacetylase 4)
- SMAD3 (SMAD family member 3)
- FGFR2 (fibroblast growth factor receptor 2)
- PAX7 (paired box 7)
- SOST (sclerostin)
- SH3PXD2B (SH3 and PX domains 2B)
- CA2 (carbonic anhydrase 2)
- CREBBP (CREB binding lysine acetyltransferase)
- FLNA (filamin A)
- PTPN11 (protein tyrosine phosphatase non-receptor type 11)
- NPPC (natriuretic peptide C)
- PTPN22 (protein tyrosine phosphatase non-receptor type 22)
- LRP5 (LDL receptor related protein 5)
- COL2A1 (collagen type II alpha 1 chain)
- ATR (ATR checkpoint kinase)
- NECTIN1 (nectin cell adhesion molecule 1)
- IL2RB (interleukin 2 receptor subunit beta)
- HSPG2 (heparan sulfate proteoglycan 2)
- CDH11 (cadherin 11)
- MAP2K1 (mitogen-activated protein kinase kinase 1)
- SHANK3 (SH3 and multiple ankyrin repeat domains 3)
- COL5A2 (collagen type V alpha 2 chain)
- KAT6B (lysine acetyltransferase 6B)
- CALML3 (calmodulin like 3)
- GTF2I (general transcription factor IIi)
- JTB (jumping translocation breakpoint)
- FAT4 (FAT atypical cadherin 4)
- BRF1 (BRF1 general transcription factor IIIB subunit)
- GPC4 (glypican 4)
- LIMK1 (LIM domain kinase 1)
- ERCC6 (ERCC excision repair 6, chromatin remodeling factor)
- EP300 (EP300 lysine acetyltransferase)
- PORCN (porcupine O-acyltransferase)
- RFC2 (replication factor C subunit 2)
- TCIRG1 (T cell immune regulator 1, ATPase H+ transporting V0 subunit a3)
- MSX1 (msh homeobox 1)
- IGF1 (insulin like growth factor 1)
- NLN (neurolysin)
- BRCA1 (BRCA1 DNA repair associated)
- PTPN2 (protein tyrosine phosphatase non-receptor type 2)
- FGFR3 (fibroblast growth factor receptor 3)
- CTNNBL1 (catenin beta like 1)
- BAZ1B (bromodomain adjacent to zinc finger domain 1B)
- DLX4 (distal-less homeobox 4)
- CHRNE (cholinergic receptor nicotinic epsilon subunit)
- H3-3A (H3.3 histone A)
- IL2RA (interleukin 2 receptor subunit alpha)
- SRCAP (Snf2 related CREBBP activator protein)
- MYO1C (myosin IC)
- RUNX2 (RUNX family transcription factor 2)
- ACTN3 (actinin alpha 3)
- NR1I2 (nuclear receptor subfamily 1 group I member 2)
- CLCN7 (Cl-/H+ antiporter 7)
- GJB2 (gap junction protein beta 2)
- ARHGAP29 (Rho GTPase activating protein 29)
- ENAM (enamelin)
- SLC39A13 (solute carrier family 39 member 13)
- PIK3R1 (phosphoinositide-3-kinase regulatory subunit 1)
- COTL1 (coactosin like F-actin binding protein 1)
- EDN1 (endothelin 1)
- FLCN (folliculin)
- CD247 (CD247 molecule)
- GJA1 (gap junction protein alpha 1)
- GLI3 (GLI family zinc finger 3)
